Organism: Homo sapiens
Source: miEAA, miRBase Seed family mature

microRNAs (2):
hsa-miR-548o-3p, hsa-miR-1323

microRNA set: CAAAACU
